Organism: Homo sapiens
Source: GenCC gene-disease validity submissions

Genes (1):
- CORIN (corin, serine peptidase): limited (unknown, Labcorp Genetics (formerly Invitae)) PMID:22437503 PMID:24828501

Disease: preeclampsia/eclampsia 5
Identifier: MONDO:0013817
